Organism: Saccharomyces cerevisiae S288C
Source: Gene Ontology annotations
Aspect: biological process
Evidence codes: IBA biological aspect of ancestor; IMP mutant phenotype

Genes annotated directly (3):
- KAR4 (Kar4p): involved in, IBA
- IME4: involved in, IBA
- KRE33 (ribosome biosynthesis protein KRE33): involved in, IMP PMID:31243956

Further genes annotated to more specific terms (6):
- CBF5 (pseudouridine synthase CBF5)
- DEG1 (pseudouridine synthase DEG1)
- PUS1 (pseudouridine synthase PUS1)
- PUS2 (pseudouridine synthase PUS2)
- PUS4 (pseudouridine synthase PUS4)
- PUS7 (pseudouridine synthase PUS7)

GO term: mRNA modification
The covalent alteration of one or more nucleotides within an mRNA molecule to produce an mRNA molecule with a sequence that differs from that coded genetically.
Identifier: GO:0016556
Parent terms: is a RNA modification; is a mRNA metabolic process
Child terms with annotated genes: mRNA pseudouridine synthesis (6)
